RPS27 (Homo sapiens): relations recorded in curated interaction databases

RPS27 interacts with AAR2 (BioGRID) [PMID 28515276]; ABCE1 (BioGRID) [PMID 25659154]; ACE2 (BioGRID) [PMID 36057605, 36584595]; ACTB (IntAct/BioGRID) [PMID 27184079, 28514442]; ACTN1 (BioGRID) [PMID 21988832]; ACTN4 (BioGRID) [PMID 21988832]; AGO2 (IntAct) [PMID 17932509]; AGR2 (BioGRID) [PMID 30575818]; ANLN (BioGRID) [PMID 31586073]; APC (IntAct/BioGRID) [PMID 20936779]; ASB3 (BioGRID) [PMID 24337577]; ATF1 (BioGRID) [PMID 28514442, 33961781]; ATG13 (BioGRID) [PMID 35271311]; ATG16L1 (BioGRID) [PMID 30196744]; ATG9A (BioGRID) [PMID 34369648]; ATP7A (IntAct/BioGRID) [PMID 28514442, 33961781]; ATXN3 (BioGRID) [PMID 30455355]; AURKA (BioGRID) [PMID 23443559]; AURKB (BioGRID) [PMID 23443559]; BAP1 (BioGRID) [PMID 35446349]; BIRC3 (BioGRID) [PMID 30948266]; BLM (IntAct/DIP) [PMID 16864798]; BRCA1 (BioGRID) [PMID 25184681, 26831064]; BTF3 (BioGRID) [PMID 33644029]; BYSL (BioGRID) [PMID 22863883].
RPS27 interacts with CALCOCO2 (BioGRID) [PMID 33545068]; CALM1 (BioGRID) [PMID 35271311]; CALM2 (BioGRID) [PMID 35271311]; CALM3 (BioGRID) [PMID 35271311]; CAND1 (IntAct/BioGRID) [PMID 21145461]; CAPRIN1 (BioGRID) [PMID 35271311]; CAPZB (BioGRID) [PMID 35271311]; CCNF (BioGRID) [PMID 33729478, 36114006]; CD81 (IntAct) [PMID 32900848]; CDC37 (BioGRID) [PMID 16611982, 24189400]; CDC42 (IntAct/BioGRID) [PMID 31871319, 31980649]; CDK2 (BioGRID) [PMID 21319273]; CDK9 (BioGRID) [PMID 27684187]; CFTR (IntAct) [PMID 29924966]; CHD3 (BioGRID) [PMID 28977666]; CHD4 (BioGRID) [PMID 28977666]; CHMP4C (BioGRID) [PMID 31586073]; CLTA (BioGRID) [PMID 35271311]; CNOT1 (IntAct/BioGRID) [PMID 26496610]; COIL (BioGRID) [PMID 34079125]; COPS5 (IntAct/BioGRID) [PMID 21145461]; CTCF (BioGRID) [PMID 30459231, 35271311]; CTNNB1 (BioGRID) [PMID 27684187]; CUL1 (IntAct/BioGRID) [PMID 21145461]; CUL2 (IntAct/BioGRID) [PMID 21145461].
RPS27 interacts with CUL3 (IntAct/BioGRID) [PMID 21145461, 35563538]; CYLD (BioGRID) [PMID 27591049]; DCAF4 (BioGRID) [PMID 37689310]; DCPS (BioGRID) [PMID 29478914]; DDRGK1 (BioGRID) [PMID 32807901]; DDX3X (BioGRID) [PMID 35831314]; DDX6 (BioGRID) [PMID 35271311]; DHX29 (BioGRID) [PMID 35831314]; DNAJC2 (BioGRID) [PMID 35271311]; DOT1L (BioGRID) [PMID 35850772]; DRG1 (BioGRID) [PMID 35271311]; DUSP6 (IntAct/BioGRID) [PMID 31980649]; ECT2 (BioGRID) [PMID 31586073]; EEF1A1 (IntAct/BioGRID) [PMID 28514442]; EFTUD2 (BioGRID) [PMID 28515276]; EGFR (BioGRID) [PMID 28065597]; EIF2S3 (BioGRID) [PMID 35271311]; EIF3B (BioGRID) [PMID 35271311]; EIF3CL (BioGRID) [PMID 22863883]; EIF3D (BioGRID) [PMID 22863883]; EIF3E (IntAct/BioGRID) [PMID 26496610]; EIF5 (BioGRID) [PMID 35271311]; ENOPH1 (IntAct/BioGRID/HPRD) [PMID 16169070, 21900206]; ENTPD4 (IntAct/BioGRID) [PMID 21988832]; ERBB3 (BioGRID) [PMID 24189400].
RPS27 interacts with ERICH5 (IntAct/BioGRID) [PMID 28514442]; ESR1 (BioGRID) [PMID 23403292]; ESRRB (BioGRID) [PMID 24189400]; EZH2 (BioGRID) [PMID 36517590]; FANCI (BioGRID) [PMID 33961781]; FAU (IntAct/BioGRID) [PMID 22863883, 25901680, 29143818]; FBXO7 (BioGRID) [PMID 27503909]; FBXW7 (BioGRID) [PMID 33658012]; FN1 (BioGRID) [PMID 19738201]; FOXA1 (BioGRID) [PMID 27926873]; FUS (IntAct/BioGRID) [PMID 28514442, 33961781]; FZR1 (BioGRID) [PMID 33306668]; G3BP2 (BioGRID) [PMID 35271311]; GSK3A (BioGRID) [PMID 27684187]; GSPT1 (BioGRID) [PMID 35271311]; HBD (BioGRID) [PMID 33961781]; HDAC6 (BioGRID) [PMID 35676659]; HEATR1 (BioGRID) [PMID 33961781]; HEATR6 (BioGRID) [PMID 33961781]; HEXIM1 (BioGRID) [PMID 29845934]; HKDC1 (BioGRID) [PMID 33961781]; HMGB2 (BioGRID) [PMID 35271311]; HNRNPA0 (BioGRID) [PMID 22863883]; HNRNPH1 (BioGRID) [PMID 35271311]; HNRNPU (IntAct/BioGRID) [PMID 22863883, 26496610].
RPS27 interacts with HSPA5 (BioGRID) [PMID 36042349]; HSPA8 (BioGRID) [PMID 27684187]; IBTK (IntAct/BioGRID) [PMID 26496610]; IGF1R (BioGRID) [PMID 27684187]; IKBKG (IntAct) [PMID 14743216]; IMMP2L (IntAct/BioGRID) [PMID 31617661]; INS (BioGRID) [PMID 32457219]; ITFG1 (BioGRID) [PMID 25437307]; KATNIP (IntAct) [PMID 26714646]; KDM6B (BioGRID) [PMID 30224337]; KIF20A (BioGRID) [PMID 31586073]; KIF23 (BioGRID) [PMID 31586073]; KPNA5 (IntAct) [PMID 22810585]; LARP4 (BioGRID) [PMID 35831314]; LARP7 (BioGRID) [PMID 29845934]; LARS1 (BioGRID) [PMID 27684187]; LIN28A (IntAct) [PMID 34816099]; LRRK2 (IntAct) [PMID 24725412, 31046837]; LTV1 (BioGRID) [PMID 33961781]; MAD2L2 (BioGRID) [PMID 30154076]; MAP1B (BioGRID) [PMID 35777956]; MAP3K1 (IntAct) [PMID 14743216]; MAP3K14 (IntAct/BioGRID) [PMID 31980649]; MAP3K3 (IntAct) [PMID 14743216]; MAPK6 (IntAct/BioGRID) [PMID 26972000].
RPS27 interacts with MARS1 (IntAct/BioGRID) [PMID 21900206]; MCM2 (BioGRID) [PMID 25963833]; MCTS1 (BioGRID) [PMID 35831314]; MDM2 (IntAct/BioGRID) [PMID 21170087]; MEPCE (BioGRID) [PMID 29845934]; METAP2 (BioGRID) [PMID 35271311]; METTL14 (IntAct/BioGRID) [PMID 29507755]; MROH1 (BioGRID) [PMID 33961781]; MRPS18C (BioGRID) [PMID 34133714]; MTCH2 (BioGRID) [PMID 27684187]; MYC (BioGRID) [PMID 35013218, 36424410]; MYCN (BioGRID) [PMID 35013218]; NAA40 (BioGRID) [PMID 33916271]; NACAD (IntAct/BioGRID) [PMID 21900206]; NCAPH (BioGRID) [PMID 35271311]; NCBP1 (IntAct) [PMID 32960270]; NCBP2 (IntAct) [PMID 32960270]; NCL (BioGRID) [PMID 27049334]; NEK4 (IntAct/BioGRID) [PMID 25798074]; NFKB2 (IntAct) [PMID 14743216]; NFKBIA (BioGRID) [PMID 32912968]; NFX1 (BioGRID) [PMID 31059266]; NOP56 (IntAct/BioGRID) [PMID 26496610]; NPM1 (IntAct/BioGRID) [PMID 26496610]; NR2C2 (BioGRID) [PMID 30463901].
RPS27 interacts with NSG2 (IntAct/BioGRID) [PMID 21900206]; NUBPL (BioGRID) [PMID 33961781]; PAG1 (IntAct/BioGRID) [PMID 28514442, 33961781]; PAN2 (BioGRID) [PMID 23398456]; PDHA1 (BioGRID) [PMID 34079125]; PEX3 (BioGRID) [PMID 34079125]; PHB1 (BioGRID) [PMID 27025967]; PHLPP1 (BioGRID) [PMID 33397691]; PIH1D1 (BioGRID) [PMID 28515276]; PIK3CA (BioGRID) [PMID 27684187]; PLEKHA4 (BioGRID) [PMID 31091453]; PNO1 (BioGRID) [PMID 22863883]; POLE4 (IntAct/BioGRID) [PMID 28514442]; POLR1E (BioGRID) [PMID 34079125]; POLR2C (BioGRID) [PMID 34079125]; POTEF (IntAct/BioGRID) [PMID 28514442, 33961781]; PPBP (IntAct/BioGRID) [PMID 21900206]; PPP2R2B (IntAct) [PMID 19156129]; PPP2R5D (IntAct/BioGRID) [PMID 28514442, 33961781]; PPP2R5E (IntAct/BioGRID) [PMID 28514442]; PRC1 (BioGRID) [PMID 31586073]; PRDM11 (IntAct/BioGRID) [PMID 24981860]; PRKN (BioGRID) [PMID 32929329, 35256949]; PRPF8 (BioGRID) [PMID 28515276]; PRSS8 (BioGRID) [PMID 33961781].
RPS27 interacts with PSME3 (IntAct/BioGRID) [PMID 29934401, 32296183]; PTBP1 (BioGRID) [PMID 22863883]; PTBP3 (IntAct) [PMID 22575643]; PTEN (BioGRID) [PMID 26561776, 31685992]; PTPN14 (IntAct) [PMID 22810586]; PXN (BIND) [PMID 15163412]; PYM1 (BioGRID) [PMID 22863883]; RAB11A (BioGRID) [PMID 37232246]; RAB5A (IntAct/BioGRID) [PMID 31980649]; RACK1 (IntAct/BioGRID) [PMID 22863883, 25901680, 29143818]; RANBP9 (BioGRID) [PMID 22863883]; RAP1BL (IntAct) [PMID 28514442]; RARA (BioGRID) [PMID 26496610]; RBM42 (BioGRID) [PMID 35271311]; RBM8A (BioGRID) [PMID 35271311]; RBX1 (BioGRID) [PMID 30349055]; RC3H1 (BioGRID) [PMID 30209976]; RC3H2 (BioGRID) [PMID 30209976]; RIN3 (IntAct/BioGRID) [PMID 32552912]; RIPK3 (IntAct) [PMID 14743216]; RIPK4 (IntAct/BioGRID) [PMID 26972000]; RMC1 (IntAct/BioGRID) [PMID 33144569]; RNF113A (BioGRID) [PMID 35819319]; RNF31 (BioGRID) [PMID 27545878]; RPL10 (IntAct/BioGRID) [PMID 26344197, 26496610].
RPS27 interacts with RPL10A (IntAct/BioGRID) [PMID 25901680, 26344197, 29143818]; RPL10L (IntAct) [PMID 25901680, 29143818]; RPL11 (IntAct/BioGRID) [PMID 25901680, 26344197, 29143818]; RPL12 (BioGRID) [PMID 26344197]; RPL13 (IntAct/BioGRID) [PMID 25901680, 26344197, 29143818]; RPL13A (IntAct/BioGRID) [PMID 25901680, 26344197, 29143818]; RPL14 (IntAct/BioGRID) [PMID 25901680, 26344197, 29143818]; RPL15 (IntAct/BioGRID) [PMID 25901680, 26344197, 29143818]; RPL17 (IntAct) [PMID 25901680, 29143818]; RPL18 (IntAct/BioGRID) [PMID 25901680, 26344197, 29143818]; RPL18A (IntAct/BioGRID) [PMID 25901680, 26344197, 29143818]; RPL19 (IntAct/BioGRID) [PMID 25901680, 29143818, 35271311]; RPL21 (IntAct/BioGRID) [PMID 25901680, 26344197, 29143818]; RPL22 (IntAct/BioGRID) [PMID 25901680, 26344197, 29143818]; RPL23 (IntAct/BioGRID) [PMID 25901680, 26344197, 29143818]; RPL23A (IntAct/BioGRID) [PMID 22863883, 25901680, 26344197, 29143818]; RPL24 (IntAct/BioGRID) [PMID 25901680, 26344197, 29143818]; RPL26 (IntAct) [PMID 25901680, 29143818]; RPL27 (IntAct/BioGRID) [PMID 25901680, 26344197, 29143818]; RPL27A (IntAct/BioGRID) [PMID 25901680, 26344197, 29143818]; RPL28 (IntAct) [PMID 25901680, 29143818]; RPL29 (IntAct) [PMID 25901680, 29143818]; RPL3 (IntAct/BioGRID) [PMID 25901680, 26344197, 29143818]; RPL30 (IntAct/BioGRID) [PMID 25901680, 26344197, 29143818]; RPL31 (IntAct/BioGRID) [PMID 25901680, 26344197, 29143818].
RPS27 interacts with RPL32 (IntAct) [PMID 25901680, 29143818]; RPL34 (IntAct/BioGRID) [PMID 25901680, 26344197, 29143818]; RPL35 (IntAct/BioGRID) [PMID 22863883, 25901680, 26344197, 29143818]; RPL35A (IntAct/BioGRID) [PMID 25901680, 26344197, 29143818]; RPL36 (IntAct) [PMID 25901680, 29143818]; RPL36A (IntAct) [PMID 25901680, 29143818]; RPL36AL (BioGRID) [PMID 26344197]; RPL37 (IntAct) [PMID 25901680, 29143818]; RPL37A (IntAct) [PMID 25901680, 29143818]; RPL38 (IntAct/BioGRID) [PMID 25901680, 26344197, 29143818]; RPL39 (IntAct) [PMID 25901680, 29143818]; RPL4 (IntAct/BioGRID) [PMID 25901680, 26344197, 29143818, 35271311]; RPL41 (IntAct) [PMID 25901680, 29143818]; RPL5 (IntAct/BioGRID) [PMID 25901680, 26344197, 29143818, 35271311]; RPL6 (IntAct/BioGRID) [PMID 25901680, 26344197, 29143818]; RPL7 (IntAct/BioGRID) [PMID 25901680, 26344197, 29143818]; RPL7A (IntAct/BioGRID) [PMID 25901680, 26344197, 29143818]; RPL8 (IntAct/BioGRID) [PMID 25901680, 26344197, 29143818]; RPL9 (IntAct/BioGRID) [PMID 25901680, 26344197, 29143818]; RPL9P7 (IntAct/BioGRID) [PMID 25901680, 26344197, 29143818]; RPL9P8 (IntAct/BioGRID) [PMID 25901680, 26344197, 29143818]; RPLP0 (BioGRID) [PMID 26344197]; RPLP2 (BioGRID) [PMID 26344197]; RPS10 (IntAct/BioGRID) [PMID 22863883, 25901680, 29143818, 35831314]; RPS11 (IntAct/BioGRID) [PMID 25901680, 26344197, 29143818].
RPS27 interacts with RPS12 (IntAct/BioGRID) [PMID 22863883, 29143818, 35831314]; RPS13 (IntAct/BioGRID) [PMID 22863883, 25901680, 26344197, 29143818]; RPS14 (IntAct/BioGRID) [PMID 22863883, 25901680, 26344197, 29143818, 35831314]; RPS15 (IntAct/BioGRID) [PMID 25901680, 26344197, 29143818, 35831314]; RPS15A (IntAct/BioGRID) [PMID 22863883, 25901680, 29143818, 35831314]; RPS16 (IntAct/BioGRID) [PMID 22863883, 25901680, 26344197, 29143818]; RPS17 (IntAct/BioGRID) [PMID 25901680, 29143818, 35831314]; RPS18 (IntAct/BioGRID) [PMID 22863883, 25901680, 26344197, 29143818, 35271311]; RPS19 (IntAct/BioGRID) [PMID 25901680, 26344197, 29143818, 35831314]; RPS2 (IntAct/BioGRID) [PMID 25901680, 26344197, 29143818, 35831314]; RPS20 (IntAct/BioGRID) [PMID 22863883, 25901680, 26344197, 29143818, 35831314]; RPS21 (IntAct/BioGRID) [PMID 25901680, 29143818, 35831314]; RPS23 (IntAct/BioGRID) [PMID 22863883, 25901680, 26344197, 29143818, 35831314]; RPS24 (IntAct/BioGRID) [PMID 22863883, 25901680, 29143818]; RPS25 (IntAct/BioGRID) [PMID 25901680, 26344197, 29143818, 35831314]; RPS26 (IntAct/BioGRID) [PMID 22863883, 25901680, 29143818]; RPS27A (IntAct) [PMID 25901680, 29143818]; RPS27L (BioGRID) [PMID 22863883]; RPS28 (IntAct/BioGRID) [PMID 22863883, 25901680, 29143818, 35831314]; RPS29 (IntAct) [PMID 25901680, 29143818]; RPS3 (IntAct/BioGRID) [PMID 22863883, 25901680, 26344197, 29143818, 35831314]; RPS3A (IntAct/BioGRID) [PMID 22863883, 25901680, 26344197, 29143818, 35831314]; RPS4X (IntAct/BioGRID) [PMID 22863883, 25901680, 26344197, 29143818]; RPS5 (IntAct/BioGRID) [PMID 22863883, 25901680, 29143818, 35831314]; RPS6 (IntAct/BioGRID) [PMID 22863883, 25901680, 26344197, 29143818, 35831314].
RPS27 interacts with RPS7 (IntAct/BioGRID) [PMID 22863883, 25901680, 26344197, 29143818, 30021884, 35831314]; RPS8 (IntAct/BioGRID) [PMID 22863883, 25901680, 26344197, 29143818]; RPS9 (IntAct/BioGRID) [PMID 22863883, 25901680, 26344197, 29143818, 35831314]; RPSA (IntAct/BioGRID) [PMID 25901680, 26344197, 29143818, 35831314]; RRP1B (IntAct) [PMID 20926688]; RTN4 (IntAct/BioGRID) [PMID 21900206]; RUFY1 (BioGRID) [PMID 36282215]; RUVBL2 (BioGRID) [PMID 35271311]; SEC61B (BioGRID) [PMID 35271311]; SKIL (IntAct/BioGRID) [PMID 21988832]; SLC16A11 (IntAct) [PMID 28666119]; SND1 (BioGRID) [PMID 22863883]; SNRNP70 (BioGRID) [PMID 29802200]; SPRTN (BioGRID) [PMID 33567341]; SRC (IntAct/BioGRID) [PMID 28514442, 33961781]; SRP19 (BioGRID) [PMID 35271311]; SRP68 (BioGRID) [PMID 35271311]; SRP72 (BioGRID) [PMID 35271311]; STAU1 (BioGRID) [PMID 30948266]; TAB2 (IntAct) [PMID 14743216]; TEX101 (BioGRID) [PMID 30097533]; TGFB1 (BioGRID) [PMID 27684187]; TIPARP (BioGRID) [PMID 35439318]; TMEM41B (BioGRID) [PMID 30352685]; TMPRSS5 (BioGRID) [PMID 33961781].
RPS27 interacts with TMSB4X (IntAct) [PMID 27184079]; TNF (BioGRID) [PMID 27545878]; TNFRSF1A (IntAct) [PMID 14743216]; TNFRSF1B (IntAct) [PMID 14743216]; TNIP2 (BioGRID) [PMID 27609421]; TOLLIP (BioGRID) [PMID 33545068]; TOM1 (IntAct/BioGRID) [PMID 21988832]; TP53 (BioGRID) [PMID 23443559, 32807901]; TRADD (IntAct) [PMID 14743216]; TRIM31 (BioGRID) [PMID 34650049]; TRIM67 (BioGRID) [PMID 36215168]; TSR1 (BioGRID) [PMID 22863883]; TUBA1A (IntAct/BioGRID) [PMID 28514442, 29568061, 33961781]; TUBA4A (IntAct/BioGRID) [PMID 28514442, 33961781]; TUBB (BioGRID) [PMID 33961781]; TUBB3 (IntAct/BioGRID) [PMID 28514442, 33961781]; TUBB8 (IntAct/BioGRID) [PMID 28514442, 33961781]; TUBGCP3 (BioGRID) [PMID 23443559]; TUBGCP4 (BioGRID) [PMID 23443559]; UBA52 (IntAct) [PMID 25901680, 29143818]; UBE2M (BioGRID) [PMID 28581483]; UBE2O (BioGRID) [PMID 36273042]; UBL4A (BioGRID) [PMID 23246001]; UFL1 (BioGRID) [PMID 32807901]; VCAM1 (IntAct/BioGRID) [PMID 19738201, 22623428].
RPS27 interacts with VHL (BioGRID) [PMID 21942715]; VRK1 (BioGRID) [PMID 28927264]; WDCP (IntAct/BioGRID) [PMID 21900206]; WWP2 (BioGRID) [PMID 31048545]; YWHAG (BioGRID) [PMID 36931259]; YWHAH (BioGRID) [PMID 36931259]; ZBTB1 (BioGRID) [PMID 24657165]; ZBTB2 (BioGRID) [PMID 33301849]; ZBTB38 (BioGRID) [PMID 29490077]; ZC3H18 (IntAct/BioGRID) [PMID 29298432]; ZNF131 (BioGRID) [PMID 26841866]; ZNF598 (BioGRID) [PMID 28685749]; ZNG1A (BioGRID) [PMID 33961781]; ZRANB1 (BioGRID) [PMID 35944360].
RPS27 is in a complex with FAU (CORUM) [PMID 14681386]; RPL10 (CORUM) [PMID 14681386]; RPL10A (CORUM) [PMID 14681386]; RPL11 (CORUM) [PMID 14681386]; RPL12 (CORUM) [PMID 14681386]; RPL13 (CORUM) [PMID 14681386]; RPL13A (CORUM) [PMID 14681386]; RPL14 (CORUM) [PMID 14681386]; RPL15 (CORUM) [PMID 14681386]; RPL17 (CORUM) [PMID 14681386]; RPL18 (CORUM) [PMID 14681386]; RPL18A (CORUM) [PMID 14681386]; RPL19 (CORUM) [PMID 14681386]; RPL21 (CORUM) [PMID 14681386]; RPL22 (CORUM) [PMID 14681386]; RPL23 (CORUM) [PMID 14681386]; RPL23A (CORUM) [PMID 14681386]; RPL24 (CORUM) [PMID 14681386]; RPL26 (CORUM) [PMID 14681386]; RPL27 (CORUM) [PMID 14681386]; RPL27A (CORUM) [PMID 14681386]; RPL28 (CORUM) [PMID 14681386]; RPL29 (CORUM) [PMID 14681386]; RPL3 (CORUM) [PMID 14681386]; RPL30 (CORUM) [PMID 14681386].
RPS27 is in a complex with RPL31 (CORUM) [PMID 14681386]; RPL32 (CORUM) [PMID 14681386]; RPL34 (CORUM) [PMID 14681386]; RPL35 (CORUM) [PMID 14681386]; RPL35A (CORUM) [PMID 14681386]; RPL36 (CORUM) [PMID 14681386]; RPL36A (CORUM) [PMID 14681386]; RPL37 (CORUM) [PMID 14681386]; RPL37A (CORUM) [PMID 14681386]; RPL38 (CORUM) [PMID 14681386]; RPL39 (CORUM) [PMID 14681386]; RPL4 (CORUM) [PMID 14681386]; RPL41 (CORUM) [PMID 14681386]; RPL5 (CORUM) [PMID 14681386]; RPL6 (CORUM) [PMID 14681386]; RPL7 (CORUM) [PMID 14681386]; RPL7A (CORUM) [PMID 14681386]; RPL8 (CORUM) [PMID 14681386]; RPL9 (CORUM) [PMID 14681386]; RPL9P7 (CORUM) [PMID 14681386]; RPL9P8 (CORUM) [PMID 14681386]; RPLP0 (CORUM) [PMID 14681386]; RPLP1 (CORUM) [PMID 14681386]; RPLP2 (CORUM) [PMID 14681386]; RPS10 (CORUM) [PMID 14681386].
RPS27 is in a complex with RPS11 (CORUM) [PMID 14681386]; RPS12 (CORUM) [PMID 14681386]; RPS13 (CORUM) [PMID 14681386]; RPS14 (CORUM) [PMID 14681386]; RPS15 (CORUM) [PMID 14681386]; RPS15A (CORUM) [PMID 14681386]; RPS16 (CORUM) [PMID 14681386]; RPS17 (CORUM) [PMID 14681386]; RPS18 (CORUM) [PMID 14681386]; RPS19 (CORUM) [PMID 14681386]; RPS2 (CORUM) [PMID 14681386]; RPS20 (CORUM) [PMID 14681386]; RPS21 (CORUM) [PMID 14681386]; RPS23 (CORUM) [PMID 14681386]; RPS24 (CORUM) [PMID 14681386]; RPS25 (CORUM) [PMID 14681386]; RPS26 (CORUM) [PMID 14681386]; RPS27A (CORUM) [PMID 14681386]; RPS28 (CORUM) [PMID 14681386]; RPS29 (CORUM) [PMID 14681386]; RPS3 (CORUM) [PMID 14681386]; RPS3A (CORUM) [PMID 14681386]; RPS4X (CORUM) [PMID 14681386]; RPS4Y1 (CORUM) [PMID 14681386]; RPS5 (CORUM) [PMID 14681386].
RPS27 is in a complex with RPS6 (CORUM) [PMID 14681386]; RPS7 (CORUM) [PMID 14681386]; RPS8 (CORUM) [PMID 14681386]; RPS9 (CORUM) [PMID 14681386]; RPSA (CORUM) [PMID 14681386]; UBA52 (CORUM) [PMID 14681386].